COMPOUND 51 [CROSIGNANI ET AL., 2011]
Homo sapiens, DGIdb

Targets (4):
- PTGDR2 (prostaglandin D2 receptor 2): inhibitor; GuideToPharmacology
- CYP2C9 (cytochrome P450 family 2 subfamily C member 9): inhibitor; GuideToPharmacology
- CYP2C8 (cytochrome P450 family 2 subfamily C member 8): inhibitor; GuideToPharmacology
- CYP2C19 (cytochrome P450 family 2 subfamily C member 19): inhibitor; GuideToPharmacology
